Disease: De Sanctis-Cacchione syndrome
Species: Homo sapiens
Database: Alliance of Genome Resources disease annotations
Description: A xeroderma pigmentosum characterized by xeroderma pigmentosum, short stature, intellectual disabilities, and progressive neurologic degeneration.
Identifier: DOID:0112158
Synonyms: Desanctis-Cacchione Syndrome; xeroderma pigmentosum, mental deficiency, dwarfism, and gonadal hypoplasia; xeroderma pigmentosum with neurologic manifestation; xerodermic idiocy of de Sanctis and Cacchione
Parent terms: is a xeroderma pigmentosum; is a intellectual disability; is a hypogonadism; is a Dwarfism
Evidence codes: IAGP association of genotype and phenotype

Associated genes (1):
- ERCC6 (ERCC excision repair 6, chromatin remodeling factor): implicated, IAGP
